negative regulation of miRNA-mediated gene silencing
Xenopus tropicalis, Gene Ontology annotations

A process that decreases the rate, frequency, or extent of gene silencing by a microRNA (miRNA).

Identifier: GO:0060965
Synonyms: negative regulation of gene silencing by microRNA; negative regulation of gene silencing by miRNA
Parent terms: is a regulation of miRNA-mediated gene silencing; is a negative regulation of post-transcriptional gene silencing by regulatory ncRNA
Regulates: negatively regulates miRNA-mediated post-transcriptional gene silencing
Child terms with annotated genes: negative regulation of miRNA processing (1)
Aspect: biological process
Evidence codes: IBA biological aspect of ancestor; ISS sequence or structural similarity

Genes annotated directly (2):
- fmr1 (fragile X messenger ribonucleoprotein 1): acts upstream of or within, ISS
- dnd1 (DND microRNA-mediated repression inhibitor 1): involved in, IBA

Further genes annotated to more specific terms (1):
- bcdin3d (BCDIN3 domain containing RNA methyltransfease)
